Organism: Danio rerio
Source: Alliance of Genome Resources disease annotations
Evidence codes: IEA electronic annotation; TAS traceable author statement

Associated genes (66):
- abcb4 (ATP binding cassette subfamily B member 4): implicated via orthology, IEA based on ABCB1 (Hsa)
- abcc2 (ATP binding cassette subfamily C member 2): implicated via orthology, IEA based on ABCC2 (Hsa)
- ace (angiotensin I converting enzyme (peptidyl-dipeptidase A) 1): implicated via orthology, IEA based on ACE (Hsa)
- ap3b1a (adaptor related protein complex 3 subunit beta 1a): implicated via orthology, IEA based on AP3B1 (Hsa)
- ap3b1b (adaptor related protein complex 3 subunit beta 1b): implicated via orthology, IEA based on AP3B1 (Hsa)
- c5 (complement C5): implicated via orthology, IEA based on C5 (Hsa)
- c5ar1 (complement C5a receptor 1): implicated via orthology, IEA based on C5ar1 (Rno)
- ccl38.1 (chemokine (C-C motif) ligand 38, duplicate 1): marker via orthology, IEA based on CCL2 (Hsa)
- ccl38.6 (chemokine (C-C motif) ligand 38, duplicate 6): marker via orthology, IEA based on CCL2 (Hsa)
- csf3a (colony stimulating factor 3 (granulocyte) a): implicated via orthology, IEA based on CSF3 (Hsa)
- csf3b (colony stimulating factor 3 (granulocyte) b): implicated via orthology, IEA based on CSF3 (Hsa)
- csf3r (colony stimulating factor 3 receptor): implicated, TAS (mdu6) PMID:30455199; TAS (mdu5) PMID:30455199
- cyp2y3 (cytochrome P450, family 2, subfamily Y, polypeptide 3): implicated via orthology, IEA based on CYP2C8 (Hsa)
- cyp3a65 (cytochrome P450, family 3, subfamily A, polypeptide 65): implicated via orthology, IEA based on CYP3A5 (Hsa)
- cyp3c1 (cytochrome P450, family 3, subfamily c, polypeptide 1): implicated via orthology, IEA based on CYP3A5 (Hsa)
- cyp3c3 (cytochrome P450, family 3, subfamily c, polypeptide 3): implicated via orthology, IEA based on CYP3A5 (Hsa)
- cyp3c4 (cytochrome P450, family 3, subfamily C, polypeptide 4): implicated via orthology, IEA based on CYP3A5 (Hsa)
- dpyda (dihydropyrimidine dehydrogenase a): implicated via orthology, IEA based on DPYD (Hsa)
- dpydb (dihydropyrimidine dehydrogenase b): implicated via orthology, IEA based on DPYD (Hsa)
- ercc1 (ERCC excision repair 1, endonuclease non-catalytic subunit): implicated via orthology, IEA based on ERCC1 (Hsa)
- ercc2 (ERCC excision repair 2, TFIIH core complex helicase subunit): implicated via orthology, IEA based on ERCC2 (Hsa)
- ercc6 (ERCC excision repair 6, chromatin remodeling factor): implicated via orthology, IEA based on ERCC6 (Hsa)
- gfi1aa (growth factor independent 1A transcription repressor a): implicated via orthology, IEA based on GFI1 (Hsa)
- gfi1ab (growth factor independent 1A transcription repressor b): implicated via orthology, IEA based on GFI1 (Hsa)
- gstp1.1 (glutathione S-transferase pi 1.1): implicated via orthology, IEA based on GSTP1 (Hsa)
- gstp1.2 (glutathione S-transferase pi 1.2): implicated via orthology, IEA based on GSTP1 (Hsa)
- gstt1a (glutathione S-transferase theta 1a): implicated via orthology, IEA based on GSTT1 (Hsa)
- gstt1b (glutathione S-transferase theta 1b): implicated via orthology, IEA based on GSTT1 (Hsa)
- hbl1 (hexose-binding lectin 1): implicated via orthology, IEA based on MBL2 (Hsa)
- hbl2 (hexose-binding lectin 2): implicated via orthology, IEA based on MBL2 (Hsa)
- hbl4 (hexose-binding lectin 4): implicated via orthology, IEA based on MBL2 (Hsa)
- itpa (inosine triphosphatase (nucleoside triphosphate pyrophosphatase)): implicated via orthology, IEA based on ITPA (Hsa)
- mbl2 (mannose binding lectin 2): implicated via orthology, IEA based on MBL2 (Hsa)
- mdm2 (MDM2 proto-oncogene): implicated via orthology, IEA based on MDM2 (Hsa)
- mhc2d8.45b1 (major histocompatibility complex class II d8.45b1): implicated via orthology, IEA based on HLA-DQB1 (Hsa)
- mhc2dab (major histocompatibility complex class II DAB gene): implicated via orthology, IEA based on HLA-DQB1 (Hsa)
- mhc2dbb (major histocompatibility complex class II DBB gene): implicated via orthology, IEA based on HLA-DQB1 (Hsa)
- mhc2dcb (major histocompatibility complex class II DCB gene): implicated via orthology, IEA based on HLA-DQB1 (Hsa)
- mhc2dgb (major histocompatibility complex class II DGB gene): implicated via orthology, IEA based on HLA-DQB1 (Hsa)
- mki67 (marker of proliferation Ki-67): marker via orthology, IEA based on MKI67 (Hsa)
- nudt15 (nudix (nucleoside diphosphate linked moiety X)-type motif 15): implicated via orthology, IEA based on Nudt15 (Mmu)
- pold1 (polymerase (DNA directed), delta 1, catalytic subunit): implicated via orthology, IEA based on POLD1 (Hsa)
- ptafr (platelet-activating factor receptor): implicated via orthology, IEA based on Ptafr (Rno)
- si:zfos-411a11.2 (si:zfos-411a11.2): implicated via orthology, IEA based on CYP2C8 (Hsa)
- slco1d1 (solute carrier organic anion transporter family, member 1D1): implicated via orthology, IEA based on SLCO1B3 (Hsa)
- slco1e1 (solute carrier organic anion transporter family, member 1E1): implicated via orthology, IEA based on SLCO1B3 (Hsa)
- slco1f1 (solute carrier organic anion transporter family, member 1F1): implicated via orthology, IEA based on SLCO1B3 (Hsa)
- slco1f2 (solute carrier organic anion transporter family, member 1F2): implicated via orthology, IEA based on SLCO1B3 (Hsa)
- sod2 (superoxide dismutase 2, mitochondrial): implicated via orthology, IEA based on SOD2 (Hsa)
- srp54 (signal recognition particle 54): implicated, TAS (sa11820) PMID:33227812
- stat2 (signal transducer and activator of transcription 2): implicated via orthology, IEA based on STAT2 (Hsa)
- stat3 (signal transducer and activator of transcription 3 (acute-phase response factor)): implicated via orthology, IEA based on Stat3 (Rno)
- tert (telomerase reverse transcriptase): implicated via orthology, IEA based on TERT (Hsa)
- tnfa (tumor necrosis factor a (TNF superfamily, member 2)): implicated via orthology, IEA based on TNF (Hsa)
- tnfb (tumor necrosis factor b (TNF superfamily, member 2)): implicated via orthology, IEA based on TNF (Hsa)
- tp53 (tumor protein p53): implicated via orthology, IEA based on TP53 (Hsa)
- ugt1a4 (UDP glucuronosyltransferase 1 family, polypeptide A4): implicated via orthology, IEA based on UGT1A1 (Hsa)
- ugt1a5 (UDP glucuronosyltransferase 1 family, polypeptide A5): implicated via orthology, IEA based on UGT1A1 (Hsa)
- ugt1a7 (UDP glucuronosyltransferase 1 family, polypeptide A7): implicated via orthology, IEA based on UGT1A1 (Hsa)
- ugt1b1 (UDP glucuronosyltransferase 1 family, polypeptide B1): implicated via orthology, IEA based on UGT1A1 (Hsa)
- ugt1b2 (UDP glucuronosyltransferase 1 family, polypeptide B2): implicated via orthology, IEA based on UGT1A1 (Hsa)
- ugt1b3 (UDP glucuronosyltransferase 1 family, polypeptide B3): implicated via orthology, IEA based on UGT1A1 (Hsa)
- ugt1b4 (UDP glucuronosyltransferase 1 family, polypeptide B4): implicated via orthology, IEA based on UGT1A1 (Hsa)
- ugt1b5 (UDP glucuronosyltransferase 1 family, polypeptide B5): implicated via orthology, IEA based on UGT1A1 (Hsa)
- ugt1b7 (UDP glucuronosyltransferase 1 family, polypeptide B7): implicated via orthology, IEA based on UGT1A1 (Hsa)
- wdr1 (WD repeat domain 1): implicated via orthology, IEA based on WDR1 (Hsa)

Further genes annotated to more specific terms (19):
clpb copz1 cxcr2 cxcr4a cxcr4b dbf4 g6pc3 gata1a gata1b hax1 jagn1a jagn1b sec61a1a sec61a1b srp68 usb1 vps45 wasa wasb

Disease: neutropenia
A decrease in the number of NEUTROPHILS found in the blood.
Identifier: DOID:1227
Synonyms: DECREASED TOTAL NEUTROPHIL COUNT; neutropenias
Parent terms: is a agranulocytosis
Child terms with annotated genes: severe congenital neutropenia (18); poikiloderma with neutropenia (1); 3-methylglutaconic aciduria type 7 (1); X-linked dyserythropoietic anemia (2); WHIM Syndrome (2)
